HDAC2
Homo sapiens, miEAA, TransmiR Transcription factors precursor

microRNAs (260):
hsa-mir-101-2 hsa-mir-10393 hsa-mir-10396a hsa-mir-1179 hsa-mir-1182 hsa-mir-1185-1 hsa-mir-1185-2 hsa-mir-1200 hsa-mir-1203 hsa-mir-12121 hsa-mir-12122 hsa-mir-12136 hsa-mir-1224 hsa-mir-1234 hsa-mir-1236 hsa-mir-1251 hsa-mir-1266 hsa-mir-1268b hsa-mir-1278 hsa-mir-1284 hsa-mir-1288 hsa-mir-1290 hsa-mir-1301 hsa-mir-1302-10 hsa-mir-1302-11
hsa-mir-1302-3 hsa-mir-1302-5 hsa-mir-1303 hsa-mir-1304 hsa-mir-130a hsa-mir-141 hsa-mir-144 hsa-mir-1469 hsa-mir-146a hsa-mir-148a hsa-mir-153-1 hsa-mir-153-2 hsa-mir-1538 hsa-mir-155 hsa-mir-181a-1 hsa-mir-181b-1 hsa-mir-182 hsa-mir-183 hsa-mir-1910 hsa-mir-1914 hsa-mir-1915 hsa-mir-196a-1 hsa-mir-1976 hsa-mir-200a hsa-mir-200b
hsa-mir-200c hsa-mir-203a hsa-mir-203b hsa-mir-21 hsa-mir-219a-1 hsa-mir-26b hsa-mir-2861 hsa-mir-29b-2 hsa-mir-29c hsa-mir-301a hsa-mir-30b hsa-mir-30d hsa-mir-3115 hsa-mir-3121 hsa-mir-3126 hsa-mir-3128 hsa-mir-3131 hsa-mir-3134 hsa-mir-3142 hsa-mir-3145 hsa-mir-3150a hsa-mir-3150b hsa-mir-3151 hsa-mir-3174 hsa-mir-3176
hsa-mir-3186 hsa-mir-3188 hsa-mir-3192 hsa-mir-3193 hsa-mir-3194 hsa-mir-320b-1 hsa-mir-326 hsa-mir-3648-2 hsa-mir-3651 hsa-mir-365a hsa-mir-3667 hsa-mir-3678 hsa-mir-3680-2 hsa-mir-3682 hsa-mir-375 hsa-mir-378h hsa-mir-381 hsa-mir-3912 hsa-mir-3945 hsa-mir-3960 hsa-mir-422a hsa-mir-424 hsa-mir-4258 hsa-mir-4259 hsa-mir-429
hsa-mir-4315-1 hsa-mir-4425 hsa-mir-4436b-1 hsa-mir-4437 hsa-mir-4440 hsa-mir-4448 hsa-mir-4451 hsa-mir-4457 hsa-mir-4467 hsa-mir-4485 hsa-mir-4503 hsa-mir-4505 hsa-mir-4506 hsa-mir-4512 hsa-mir-4519 hsa-mir-451a hsa-mir-454 hsa-mir-4540 hsa-mir-4633 hsa-mir-4644 hsa-mir-4648 hsa-mir-4654 hsa-mir-4657 hsa-mir-4658 hsa-mir-4673
hsa-mir-4674 hsa-mir-4677 hsa-mir-4678 hsa-mir-4681 hsa-mir-4688 hsa-mir-4696 hsa-mir-4706 hsa-mir-4708 hsa-mir-4722 hsa-mir-4723 hsa-mir-4726 hsa-mir-4727 hsa-mir-4728 hsa-mir-4729 hsa-mir-4730 hsa-mir-4732 hsa-mir-4734 hsa-mir-4738 hsa-mir-4756 hsa-mir-4761 hsa-mir-4765 hsa-mir-4772 hsa-mir-4786 hsa-mir-486-1 hsa-mir-487b
hsa-mir-492 hsa-mir-5001 hsa-mir-5003 hsa-mir-5009 hsa-mir-503 hsa-mir-5088 hsa-mir-5090 hsa-mir-5093 hsa-mir-5094 hsa-mir-5187 hsa-mir-5188 hsa-mir-5193 hsa-mir-5194 hsa-mir-539 hsa-mir-544a hsa-mir-544b hsa-mir-548a-3 hsa-mir-548ap hsa-mir-548d-1 hsa-mir-548e hsa-mir-548s hsa-mir-548z hsa-mir-551b hsa-mir-554 hsa-mir-558
hsa-mir-5587 hsa-mir-561 hsa-mir-562 hsa-mir-5684 hsa-mir-5692b hsa-mir-5696 hsa-mir-5697 hsa-mir-5698 hsa-mir-5700 hsa-mir-5704 hsa-mir-5707 hsa-mir-576 hsa-mir-586 hsa-mir-591 hsa-mir-595 hsa-mir-606 hsa-mir-6125 hsa-mir-626 hsa-mir-629 hsa-mir-635 hsa-mir-647 hsa-mir-648 hsa-mir-650 hsa-mir-6515 hsa-mir-6516
hsa-mir-655 hsa-mir-661 hsa-mir-663a hsa-mir-6730 hsa-mir-6733 hsa-mir-6744 hsa-mir-6753 hsa-mir-6760 hsa-mir-6769b hsa-mir-6771 hsa-mir-6775 hsa-mir-6779 hsa-mir-6782 hsa-mir-6783 hsa-mir-6787 hsa-mir-6798 hsa-mir-6802 hsa-mir-6803 hsa-mir-6804 hsa-mir-6809 hsa-mir-6812 hsa-mir-6814 hsa-mir-6817 hsa-mir-6827 hsa-mir-6831
hsa-mir-6836 hsa-mir-6838 hsa-mir-6842 hsa-mir-6844 hsa-mir-6849 hsa-mir-6851 hsa-mir-6859-1 hsa-mir-6859-3 hsa-mir-6860 hsa-mir-6866 hsa-mir-6868 hsa-mir-6869 hsa-mir-6878 hsa-mir-6884 hsa-mir-6893 hsa-mir-7-3 hsa-mir-711 hsa-mir-7112 hsa-mir-7161 hsa-mir-759 hsa-mir-762 hsa-mir-7854 hsa-mir-8089 hsa-mir-885 hsa-mir-889
hsa-mir-922 hsa-mir-939 hsa-mir-941-1 hsa-mir-941-2 hsa-mir-941-3 hsa-mir-941-4 hsa-mir-941-5 hsa-mir-942 hsa-mir-96 hsa-mir-9898
